# FOXI2 (forkhead box I2)

Organism: Homo sapiens
Source: ChEA3 tissue library, muscle
Content: genes co-expressed with the factor in samples of this tissue

Co-expressed genes (300):
LRRC38, MAMSTR, CLEC14A, FAM78B, RAMP3, TSPAN7, STBD1, SLC24A3, CACNG6, SYPL2, PROB1, KANK3, CACNG1, TMEM52, MYL2, TMEM273, CBFA2T3, ECH1, HADH, SRPK3, NATD1, FXYD1, ZNF853, SCN4B, ESAM,
TM6SF1, GAMT, ARX, SOX18, GPD1, PRKACA, SHISA4, CTDNEP1, MFNG, CRAT, ACHE, FOXO4, GPIHBP1, CNNM4, DMTN, GIMAP6, CBX7, ZNF784, CARNS1, NDRG2, CHRNA10, RGMA, EEF1A2, COX4I2, ORAI1,
RASD2, LDHD, TCF15, SEMA6C, STAC3, FITM1, PRSS56, ACTA1, QDPR, STIM1, PHYH, ASB12, PPP1R1A, RTN2, BLCAP, GIMAP7, GIMAP1, MYADML2, DUSP28, SMDT1, AVPR2, NGRN, WDR62, CNKSR1, MAP6D1,
LRRC14B, DUSP29, DUSP26, COX6A2, TMOD4, ANK1, ACADS, TMEM38A, NEURL1, APOBEC2, TMEM143, PLPP7, SEMA3G, ASB16, DYNLL2, BCKDHA, S100A1, HSPA12B, AC007325.4, ILRUN, HJV, LRRC20, CACNB1, OSBPL1A, PTGES3L,
TNNC2, NKAIN1, CCL14, KBTBD13, LINGO4, FHL3, TEF, MYOZ3, AGMAT, SEMA4D, LBX1, DYRK1B, KCNA7, TAL2, PIP4K2B, MB, SLC25A42, UPK3A, SIRT3, HSPB6, IL17D, UBAC1, CMBL, USF2, SCN1B,
DBNDD2, PEX5, RP11-64B16.2, BCAP31P1, CRY2, ASB10, MEF2D, ALDH5A1, MAOB, NIPSNAP3B, CERS1, MVB12B, DEXI, BHLHE41, ANKRD23, MACROD1, PLA2G4F, HSPB8, ARHGEF15, PLAAT1, CUTC, COBL, CX3CR1, TCEA3, SPNS2,
CAMK2A, CASQ1, AKT2, CLYBL, PACSIN3, SBK1, SGCA, RAMP2, TLE2, BTBD6, FAM220A, PHKG1, TADA2B, STAT5B, DBNDD1, TRIM7, MYOZ1, LRRC56, IPO13, HOXA7, TCAP, RSAD1, FBXW4, IMPA2, PPP3CB,
PPM1J, THRA, PDK2, ADSS1, ALDH4A1, TRIM54, UBE2QL1, GYG1, DNASE1L1, ASB8, UBE2D4, SAMM50, HCFC1R1, ST3GAL3, HSPB2, ZNF865, NMNAT3, SH2B2, ACADVL, C22orf39, CCDC69, SH2D3C, AKTIP, KLHL38, FBP2,
FAM50B, MMRN2, CNNM3, MESP1, PTP4A3, GIMAP8, LMO1, DNAJA4, CD300LG, SRL, C11orf71, CAMK2B, FBXL17, COQ8A, LIN7B, RPUSD4, RPL3L, MAPT, GOT2, STK25, SLC2A4RG, TECR, GPT2, COQ6, GDF1,
HSPB2-C11orf52, POU6F1, AKAP1, CRYAB, COQ10A, C19orf47, TNNT1, KCNS3, TRIM50, ATPAF1, DUSP13B, COQ9, FAM47E-STBD1, SLC29A2, BIN1, LMO2, SLC25A11, AHCYL2, CTSG, GPT, TPSAB1, USP2, RAB40B, CYYR1, ICAM2,
ENDOG, GIMAP4, FASTK, LSMEM1, CIMAP1D, ATP5F1D, CPTP, ECRG4, TNNI2, PRPH2, NLRX1, NDUFS2, KCNJ12, RASA4B, FHOD1, DVL1, PYGM, PRKN, PPP1R3B, DHPS, LGI4, DENND4B, PGM1, IDH3B, ZNF541,
TNNT3, TWF2, ZNRF1, EIF4E3, PRKAG3, BAG1, CHAD, D2HGDH, CAB39, EN1, SETD3, MYLIP, CYC1, SRRD, SUOX, GMPR, OGDH, FAM89B, OAZ2, HIF1AN, NOL3, KCNJ11, SGCG, MDH2, CDH5
